Streptomyces pseudogriseolus: curated Gene Ontology annotations
Source: UniProt-GOA
Evidence codes: IPI physical interaction

identical protein binding (molecular function, GO:0042802)
- xylA (Xylose isomerase): enables, IPI with UniProtKB:P24300 PMID:20541506; enables, IPI with UniProtKB:P24300 PMID:25132082
